# chaeta development

Organism: Drosophila melanogaster
Source: Gene Ontology annotations
Aspect: biological process
Evidence codes: IEA electronic annotation; IGI genetic interaction; IMP mutant phenotype

The process whose specific outcome is the progression of a chaeta over time, from its formation to the mature structure. A chaeta is a sensory multicellular cuticular outgrowth of a specifically differentiated cell.

Genes annotated directly (54):
- N (Notch): involved in, IMP PMID:19415625
- Sec15 (Secretory 15): involved in, IMP PMID:16137928
- Abp1 (Actin binding protein 1): involved in, IMP PMID:22467854
- kto (kohtalo): involved in, IMP PMID:17290221
- Diap1 (Death-associated inhibitor of apoptosis 1): involved in, IMP PMID:16222340; IEA
- CG32137 (uncharacterized protein): involved in, IGI with BicD PMID:38264934
- Ten-m (Tenascin major): involved in, IMP PMID:17685476
- NAT1 (NAT1): involved in, IMP PMID:17716306
- CtBP (C-terminal Binding Protein): involved in, IMP PMID:18773887; IMP PMID:18992810
- sgg (shaggy): involved in, IMP PMID:16222340
- skd (skuld): involved in, IMP PMID:17290221
- pyd (polychaetoid): involved in, IMP PMID:21200027
- Fkbp14 (FK506-binding protein 14): involved in, IMP PMID:23318643
- Rab11 (Rab11): involved in, IMP PMID:17079274
- jagn (jagunal): involved in, IMP PMID:17389229
- Cyfip (Cytoplasmic FMR1 interacting protein): involved in, IMP PMID:15269173
- CkIIalpha (casein kinase IIalpha): involved in, IMP PMID:16930955
- lncRNA:SMRG (Scutellar Macrochaetes Regulatory Gene): acts upstream of negative effect, IMP PMID:30526271
- al (aristaless): involved in, IMP PMID:15733670
- E(spl)mbeta-HLH (Enhancer of split mbeta, helix-loop-helix): acts upstream of negative effect, IMP PMID:30526271
- dally (division abnormally delayed): involved in, IMP PMID:17055473
- BicD (Bicaudal D): involved in, IGI with CG32137 PMID:38264934
- Atx2 (Ataxin-2): involved in, IMP PMID:12524342
- Hs6st (Heparan sulfate 6-O-sulfotransferase): involved in, IMP PMID:21147759
- ase (asense): involved in, IMP
- holn1 (hole-in-one): involved in, IMP PMID:22140578
- Sox15 (Sox box protein 15): involved in, IGI with Su(H) PMID:19232522; IMP PMID:19232522
- chm (chameau): involved in, IMP PMID:22412942
- Abi (Abelson interacting protein): involved in, IMP PMID:16155589; IMP PMID:18221859
- trc (tricornered): involved in, IMP PMID:15591127
- mir-bft (bereft): involved in, IMP PMID:20563308
- msi (musashi): involved in, IMP PMID:8043282
- Diap2 (Death-associated inhibitor of apoptosis 2): involved in, IMP PMID:16222340; IEA
- Dronc (Death regulator Nedd2-like caspase): involved in, IMP PMID:16222340
- ush (u-shaped): involved in, IGI with CtBP PMID:18992810
- Dark (Death-associated APAF1-related killer): involved in, IMP PMID:16222340
- ebi (ebi): involved in, IMP PMID:22041576
- rn (rotund): involved in, IMP PMID:16928861
- Dref (DNA replication-related element factor): involved in, IMP PMID:21478632
- Amun (amun): involved in, IMP PMID:19448274
- CycC (Cyclin C): involved in, IMP PMID:17290221
- pnr (pannier): involved in, IGI with CtBP PMID:18992810; IGI with chm PMID:22412942
- Chi (Chip): involved in, IMP PMID:20580820
- Stim (Stromal interaction molecule): involved in, IMP PMID:18950512
- C15 (C15): involved in, IMP PMID:15733670
- Arp3 (Actin-related protein 3): involved in, IMP PMID:19543274
- bchs (blue cheese): involved in, IGI with Rab11 PMID:17079274
- tup (tailup): involved in, IMP PMID:20580820
- ctp (cut up): involved in, IMP PMID:8628263
- mir-263b (mir-263b stem loop): involved in, IGI with mir-bft PMID:20563308
- Cdk8 (Cyclin-dependent kinase 8): involved in, IMP PMID:17290221
- sc (scute): involved in, IMP; IMP PMID:20580820
- CG32301 (uncharacterized protein): involved in, IMP PMID:21164016
- Bx (Beadex): involved in, IMP PMID:18689881

Further genes annotated to more specific terms (35):
- rst (roughest)
- twf (twinfilin)
- Delta (delta)
- hyx (hyrax)
- da (daughterless)
- pad (poils au dos)
- emc (extra macrochaetae)
- nvy (nervy)
- Ype (Yippee)
- SelR (Selenoprotein R)
- capt (capulet)
- pwn (pawn)
- B-H1 (BarH1)
- B-H2 (BarH2)
- sens (senseless)
- Hem (HEM-protein)
- jv (javelin)
- hbs (hibris)
- mi (minus)
- vri (vrille)
- ac (achaete)
- spen (split ends)
- IKKepsilon (I-kappaB kinase epsilon)
- sn (singed)
- ck (crinkled)
- fry (furry)
- Arpc1 (Actin-related protein 2/3 complex, subunit 1)
- spn-F (spn-F)
- unk (unkempt)
- sca (scabrous)
- WASp (WASp)
- sns (sticks and stones)
- Cul4 (Cullin 4)
- f (forked)
- kirre (kin of irre)

Identifier: GO:0022416
Parent terms: is a sensory organ development
Child terms with annotated genes: chaeta morphogenesis (45)
